Organism: Homo sapiens
Source: Harmonizome dataset Pathway Commons Protein-Protein Interactions
Set type: interacting protein
Association: protein-protein associations from low-throughput or high-throughput protein-protein interaction data
Measurement: association by data aggregation

Genes (1178):
A2M, ABCC4, ABHD12, ABI1, ABR, ACAP2, ACOT11, ACOT8, ACP2, ACSF2, ACTB, ACTN4, ADAM10, ADD1, ADGRE5, ADGRL4, ADNP, ADRM1, AFG3L2, AGK, AGR2, AHNAK, AIDA, AIFM1, AIM2,
AIP, AKT1, AKT1S1, ALG1, ALG2, ALYREF, ANAPC7, ANKFY1, ANKRD11, ANXA1, ANXA11, ANXA2, ANXA3, ANXA4, ANXA5, ANXA6, ANXA7, ANXA9, AP1B1, AP1G1, AP1M1, AP1M2, AP1S1, AP2A1, AP2A2,
AP2B1, AP2M1, AP3B1, AP3D1, AP3M1, AP3S1, APMAP, APPL2, ARAF, ARAP1, ARAP3, ARCN1, ARF1, ARF4, ARF6, ARFGEF1, ARFGEF2, ARFRP1, ARHGAP1, ARHGAP17, ARHGAP18, ARHGAP35, ARHGAP8, ARHGEF1, ARHGEF10L,
ARHGEF2, ARHGEF26, ARL1, ARL15, ARL2, ARL5A, ARL6IP1, ARL8A, ARL8B, ASAH1, ASPH, ASPSCR1, ATG3, ATG5, ATG7, ATM, ATP13A2, ATP1A1, ATP1B3, ATP2A2, ATP5F1A, ATP5F1C, ATP5F1D, ATP5MF, ATP5MG,
ATP5MK, ATP5PB, ATP5PD, ATP5PF, ATP5PO, ATP6AP1, ATP6V0A1, ATP6V0A2, ATP6V0C, ATP6V0D1, ATP6V1A, ATP6V1B1, ATP6V1B2, ATP6V1C1, ATP6V1C2, ATP6V1D, ATP6V1E1, ATP6V1G1, ATP6V1H, ATR, ATXN10, ATXN2L, AUP1, AURKB, BAG2,
BAIAP2, BANF1, BAX, BAZ1A, BAZ1B, BCAP29, BCAP31, BCCIP, BET1, BIN1, BLOC1S1, BLOC1S2, BLOC1S4, BLOC1S5, BLOC1S6, BNIP1, BPNT1, BSG, BTD, BTN2A1, BZW1, C1QBP, C3, CAB39, CACYBP,
CADPS2, CALM1, CALR, CAMK2G, CAND1, CANX, CAPN7, CAPZB, CASK, CCDC124, CCDC47, CCDC50, CCDC85C, CCND1, CCT2, CCT5, CCT7, CD109, CD276, CD36, CD40, CD44, CD47, CD59, CD63,
CD9, CDC23, CDC42, CDC42BPB, CDC42BPG, CDC42SE2, CDC5L, CDCP1, CDIPT, CDK1, CDK11A, CDK4, CDK5, CENPV, CEPT1, CFL1, CHCHD3, CHCHD6, CHD3, CHD4, CHEK1, CHMP1A, CHMP1B, CHMP2A, CHMP2B,
CHMP3, CHMP4B, CHMP5, CHMP6, CHP1, CIB1, CISD2, CKAP5, CLASP2, CLCN7, CLDND1, CLN5, CLPB, CLPP, CLPTM1, CLPX, CLTA, CLTC, CLU, CNN2, CNPY3, COBLL1, COG3, COG4, COG5,
COL5A1, COLGALT1, COMMD3, COPB1, COPB2, COPE, COPG1, COPZ1, COX17, COX4I1, COX5A, COX6C, COXFA4, CPLX1, CPNE1, CPNE3, CPT2, CRTAP, CSE1L, CSNK1A1, CSNK1D, CSNK2A2, CST4, CSTA, CTNNA1,
CTNNB1, CTNND1, CTSA, CTSD, CUX1, CYB5B, CYB5R3, DAD1, DCTN2, DCTN3, DGKK, DGKQ, DHCR7, DHRS7, DHRS7B, DIAPH1, DIDO1, DNAJA1, DNAJA2, DNAJA4, DNAJC11, DNAJC13, DNAJC5, DNAJC7, DNASE2,
DNM1L, DNM2, DNMBP, DOCK1, DOCK5, DOCK6, DOP1B, DPM1, DPP7, DSG1, DST, DSTN, DTNBP1, DTYMK, DUSP3, DYNC1H1, DYNC1I2, DYNC1LI1, DYNC1LI2, DYNLL1, DYNLRB1, ECE1, ECPAS, ECSIT, EEF1B2,
EEF1G, EEF2, EGFR, EHD1, EHD4, EIF2B1, EIF2B2, EIF2B3, EIF2B4, EIF2B5, EIF2D, EIF2S1, EIF3M, EIF4A1, ELAVL1, ELMO3, ELOB, ELOC, EMC1, EMD, EMP1, EMP3, ENO1, EPAS1, EPB41L1,
EPB41L2, EPB41L5, EPCAM, EPHA2, EPHB2, EPHX1, EPRS1, EPS8, EPS8L2, EPS8L3, ERBB3, ERBIN, ERGIC1, ERGIC2, ERGIC3, ERLIN1, ERLIN2, ERO1A, ESYT2, EXOC1, EXOC2, EXOC3, EXOC4, EXOC5, EXOC6,
EXOC7, EXOC8, EXPH5, EYS, EZR, FAM162A, FAM186B, FANCD2, FANCI, FAP, FBN1, FBXO6, FCHO2, FERMT1, FGD3, FGD4, FIG4, FKBP10, FKBP8, FKBP9, FLII, FLNA, FLNB, FLNC, FLOT1,
FNBP1L, FOLR1, FRMPD3, FTH1, GAA, GADD45GIP1, GALC, GAPVD1, GBA1, GBF1, GCN1, GDI2, GET3, GGH, GID8, GIGYF1, GIGYF2, GLMP, GLYR1, GM2A, GNA11, GNAI1, GNAI2, GNAI3, GNAQ,
GNAS, GNB1, GNB3, GNS, GOLGA7, GOLIM4, GOLPH3, GOLPH3L, GOLT1B, GOPC, GOSR1, GOSR2, GPA33, GPRC5A, GRB2, GRIPAP1, GRTP1, GSK3B, GTF3C3, GTF3C5, GTPBP1, GUSB, HACD3, HADHA, HADHB,
HAUS1, HAUS3, HAX1, HCFC1, HEXA, HGS, HGSNAT, HIP1, HIP1R, HLA-A, HLA-B, HLA-C, HM13, HNRNPD, HNRNPDL, HNRNPK, HNRNPM, HOOK1, HOOK2, HSD17B10, HSD17B12, HSP90AA1, HSP90AB1, HSPA13, HSPA1B,
HSPA6, HSPBP1, HTT, HYOU1, IARS1, ICAM2, IGF2BP2, IGF2R, IL13RA2, ILF2, ILF3, ILK, ILKAP, IMMT, IMPDH2, IPCEF1, IQGAP1, IQGAP2, IQGAP3, IRAK1, IRF9, IRS4, IST1, ITGA2, ITGA3,
ITGA5, ITGA6, ITGAV, ITGB1, ITGB4, ITGB5, ITPK1, IWS1, JAK1, KHDRBS1, KIF11, KIF1A, KIF20B, KIF2A, KIF4A, KIF5B, KIFC1, KLC1, KLC2, KLC4, KNTC1, KPNA2, KPNB1, KRAS, KRTCAP2,
L1CAM, LAMA5, LAMC1, LAMP2, LAMTOR1, LAMTOR3, LANCL1, LAPTM5, LEMD3, LETM1, LGALS3, LGALS3BP, LGMN, LGR5, LIN7C, LMAN1, LMAN2, LMO7, LNPEP, LPCAT2, LRBA, LRCH4, LRP10, LRPPRC, LSG1,
LYN, LYPLAL1, M6PR, MAD2L1, MAIP1, MAN2B1, MAP1S, MAP2K2, MAP2K3, MAP2K4, MAPK1, MAPK13, MAPK14, MAPK3, MAPK7, MAPK8, MAPK8IP3, MAPKAPK2, MAPKAPK3, MAPRE1, MARCKS, MARK2, MARS1, MAX, MCAM,
MCM2, MIF, MITD1, MLF2, MLLT11, MMS19, MOB1B, MOGS, MON2, MOSPD2, MPZL1, MPZL2, MSN, MTA2, MTOR, MUC13, MVB12A, MVP, MYC, MYH9, MYL12A, MYL6, MYL6B, MYO1A, MYO1B,
MYO1D, MYO3B, MYO6, MYO7B, MYOF, NAAA, NAGLU, NAP1L1, NAPA, NAPG, NCAPG, NCEH1, NCSTN, NDUFA13, NDUFA5, NDUFA8, NDUFAF3, NDUFAF4, NDUFS3, NDUFS7, NEDD1, NEK6, NEK9, NEU1, NF1,
NF2, NIBAN2, NIPSNAP1, NKIRAS2, NOMO1, NOMO3, NPC1, NPM1, NPTN, NRAS, NRBP1, NSF, NSMCE3, NUCLEOLIN, NUDC, NUP205, NUP210, NUP50, OSBP, OSBPL10, OSBPL11, OSBPL3, OSBPL8, OSGEP, OXSR1,
P3H1, P4HA1, P4HTM, PABPC1, PACC1, PACSIN2, PARP1, PCBP1, PCBP2, PCNA, PCTP, PCYOX1, PDCD10, PDCD4, PDCD6, PDCD6IP, PDS5A, PDS5B, PDZD8, PGAM5, PGRMC1, PGRMC2, PHACTR4, PHB1, PHB2,
PHGDH, PHLDA2, PHLDA3, PICK1, PIGR, PIGS, PIGT, PIK3C2B, PIK3R1, PIK3R4, PIN1, PIP, PITPNA, PITPNB, PITPNM1, PKN2, PKP4, PLA2G15, PLA2G4A, PLA2G4B, PLBD1, PLCB3, PLEC, PLEK2, PLEKHA1,
PLEKHA2, PLEKHA5, PLEKHA7, PLEKHF2, PLEKHG3, PLEKHH1, PLIN3, PLOD1, PLOD2, PLOD3, PLPP2, PLS1, PLXNB2, PMF1, PNKD, PODXL2, POFUT4, POLDIP2, POLR2H, PPM1A, PPM1B, PPP1CA, PPP1CB, PPP1R7, PPP1R9B,
PPP2CA, PPP2CB, PPP2R1A, PPP2R1B, PPP2R2A, PPP2R5C, PPP4R3A, PPP5C, PPP6C, PPT1, PRAF2, PRKAA1, PRKAB1, PRKAG1, PRKAR2A, PRKCD, PRKDC, PRNP, PSAP, PSEN1, PSMD2, PSMD6, PTGES2, PTK2, PTK2B,
PTP4A1, PTPN1, PTPN6, PTPN9, PTPRJ, PTRH2, PTTG1IP, PYCARD, RAB10, RAB11A, RAB11B, RAB12, RAB13, RAB14, RAB15, RAB17, RAB18, RAB19, RAB1A, RAB1B, RAB20, RAB21, RAB22A, RAB23, RAB25,
RAB2A, RAB33B, RAB35, RAB3GAP1, RAB3GAP2, RAB43, RAB5A, RAB5B, RAB5C, RAB6A, RAB7A, RAB8A, RAB9A, RABAC1, RABEP1, RABL2A, RABL3, RABL6, RAC1, RAC2, RACGAP1, RACK1, RAD23A, RALA, RALB,
RAN, RANBP1, RANBP17, RANBP9, RANGAP1, RAP1A, RAP1GDS1, RAP2B, RAPGEF4, RASL11A, RB1, RBBP4, RBX1, RCN2, RDX, REPS1, RFT1, RHEB, RHOA, RHOB, RHOF, RHOG, RHOT1, RHOT2, RIC8A,
RIF1, RIMS1, RIN1, RINT1, RMND1, ROCK1, RPL12, RPL13, RPL15, RPL17, RPL18, RPL19, RPL21, RPL22, RPL23, RPL23A, RPL26, RPL27, RPL29, RPL3, RPL35, RPL36, RPL4, RPL5, RPL6,
RPL7, RPL8, RPLP1, RPLP2, RPN1, RPN2, RPS14, RPS27, RPS28, RPS3A, RPS4X, RPS6, RPS6KA1, RPS6KA3, RPS6KA4, RPS6KA5, RPSA, RRAGB, RRAS, RRAS2, RSF1, RSU1, RTN3, RUFY1, RUVBL1,
RUVBL2, S100A11, SACM1L, SAR1A, SCAMP1, SCAMP2, SCAMP3, SCAMP4, SCARB1, SCARB2, SCFD1, SCFD2, SCO2, SCP2, SCYL1, SDAD1, SDCBP, SDF4, SDHA, SEC22B, SEC23A, SEC31A, SEC61A1, SEC61B, SEC61G,
SEL1L, SELENBP1, SEPTIN10, SEPTIN11, SEPTIN14, SEPTIN2, SEPTIN7, SEPTIN8, SEPTIN9, SERBP1, SERPINA1, SERPINA3, SETD3, SFT2D2, SFT2D3, SFXN1, SGK3, SGSH, SH2D3A, SH3BP1, SH3GL2, SH3GLB1, SH3GLB2, SHB, SHD,
SIAE, SIGMAR1, SKP1, SLC11A2, SLC12A2, SLC15A4, SLC16A1, SLC1A5, SLC25A1, SLC25A10, SLC25A11, SLC25A12, SLC25A13, SLC25A18, SLC25A3, SLC25A33, SLC25A4, SLC25A5, SLC25A6, SLC29A1, SLC2A1, SLC2A14, SLC2A3, SLC30A9, SLC35F6,
SLC36A4, SLC37A4, SLC3A2, SLC43A3, SLC46A1, SLC7A1, SLC9A7, SLCO3A1, SMAD2, SMAD4, SMC1A, SMC2, SMC3, SMC4, SNAP23, SNAP29, SNAPIN, SNF8, SNPH, SNRPF, SNTB2, SNX1, SNX12, SNX13, SNX14,
SNX15, SNX17, SNX2, SNX27, SNX3, SNX4, SNX5, SNX6, SNX7, SNX8, SNX9, SPC25, SPECC1L, SPPL2A, SPTAN1, SPTBN1, SPTLC1, SRP14, SRPRB, SRSF2, SSR1, SSR3, SSR4, ST13, STAG1,
STAM, STAMBPL1, STARD10, STARD5, STARD7, STAT1, STAT2, STAT3, STAT5A, STAT5B, STAT6, STEAP3, STIP1, STK38, STK39, STOM, STOML2, STT3A, STT3B, STUB1, STX12, STX16, STX17, STX18, STX3,
STX4, STX5, STX7, STX8, STXBP2, STXBP3, SUMF1, SUN2, SV2A, SVIP, SWAP70, SYK, SYNE2, SYNGR1, SYNGR2, SYNJ2BP, SYPL1, TACSTD2, TAGLN2, TAOK1, TAOK3, TAP1, TAP2, TARS2, TBC1D1,
TBC1D10B, TBC1D15, TBC1D17, TBC1D4, TBC1D9B, TEC, TECR, TELO2, TFRC, TGFBRAP1, TIMM10, TIMM23, TIMM50, TJP1, TJP2, TLN1, TLN2, TM9SF1, TM9SF2, TM9SF4, TMED1, TMED10, TMED2, TMEM109, TMEM181,
TMEM192, TMEM205, TMEM33, TMEM87A, TMOD3, TMX1, TMX3, TNFAIP3, TNFAIP8, TNK1, TNPO2, TNPO3, TNS2, TOM1, TOMM22, TOMM34, TOMM70, TP53BP2, TPBG, TPP1, TPX2, TRAPPC3, TRAPPC4, TRAPPC5, TREML2,
TRIM24, TRIM28, TRRAP, TSC1, TSG101, TSPAN3, TSPEAR, TTC1, TTC19, TTI1, TUBB, TUBB2A, TUBB3, TUBB4A, TUBB4B, TUBB6, TUBGCP2, TXLNA, TXLNG, TXN, TXNDC15, UBC, UBE2C, UBL4A, UBQLN2,
UCHL3, UFL1, UHRF1, ULK3, UNC93B1, UQCRC1, UQCRC2, URGCP, USE1, USH1C, USO1, USP7, USP8, USP9X, VAC14, VAMP3, VAMP7, VAMP8, VAPA, VAPB, VASP, VAT1, VAV2, VDAC1, VDAC2,
VIM, VIPAS39, VPS11, VPS16, VPS18, VPS25, VPS26A, VPS28, VPS29, VPS33A, VPS33B, VPS35, VPS36, VPS37B, VPS37C, VPS39, VPS45, VPS4A, VPS4B, VPS51, VPS52, VRK1, VTA1, VTI1A, VTI1B,
WASF2, WASH2P, WASHC2A, WASHC4, WASHC5, WASL, WDFY1, WDFY3, WLS, XPO1, XPO4, XPO5, XPO7, XPOT, XRCC5, YBX1, YIF1A, YKT6, YWHAB, YWHAE, YWHAZ, ZFPL1, ZFYVE1, ZMPSTE24, ZNG1F,
ZW10, ZWILCH, ZWINT

Gene set: LAMP1
lysosomal-associated membrane protein 1. The protein encoded by this gene is a member of a family of membrane glycoproteins. This glycoprotein provides selectins with carbohydrate ligands. It may also play a role in tumor cell metastasis. [provided by RefSeq, Jul 2008] (NCBI Entrez Gene Database, 3916)
Link: http://www.ncbi.nlm.nih.gov/gene/3916
